# regulation of translational initiation

Organism: Gallus gallus
Source: Gene Ontology annotations
Aspect: biological process
Evidence codes: IBA biological aspect of ancestor; IEA electronic annotation; ISS sequence or structural similarity

Any process that modulates the frequency, rate or extent of translational initiation.

Genes annotated directly (5):
- BZW1 (basic leucine zipper and W2 domains 1): involved in, IEA; ISS
- EIF2AK1 (eukaryotic translation initiation factor 2 alpha kinase 1): involved in, IBA; IEA
- CTIF (CBP80/20-dependent translation initiation factor): involved in, IBA; IEA
- NCBP1 (nuclear cap binding protein subunit 1): involved in, ISS
- BZW2 (basic leucine zipper and W2 domains 2): involved in, IEA; ISS

Genes annotated directly: involved in, IBA (5):
- EIF2AK2 (eukaryotic translation initiation factor 2 alpha kinase 2)
- EIF2AK3 (eukaryotic translation initiation factor 2 alpha kinase 3)
- IMPACT (impact RWD domain protein)
- MIF4GD (MIF4G domain containing)
- PAIP1 (poly(A) binding protein interacting protein 1)

Genes annotated directly: involved in, IEA (7):
ALKBH1, EIF1, EIF3B, EIF3K, EIF4G1, EIF4G2, EIF5B

Further genes annotated to more specific terms (34):
- AGO2 (argonaute 2, RISC catalytic component)
- BOLL (boule homolog, RNA binding protein)
- C8orf88 (chromosome 8 open reading frame 88)
- DAZL (deleted in azoospermia like)
- DHX29 (DExH-box helicase 29)
- DNAJC3 (DnaJ heat shock protein family (Hsp40) member C3)
- EIF2AK4 (eukaryotic translation initiation factor 2 alpha kinase 4)
- EIF2B1 (eukaryotic translation initiation factor 2B subunit alpha)
- EIF2B2 (eukaryotic translation initiation factor 2B subunit beta)
- EIF2B3 (eukaryotic translation initiation factor 2B subunit gamma)
- EIF2B4 (eukaryotic translation initiation factor 2B subunit delta)
- EIF2B5 (eukaryotic translation initiation factor 2B subunit epsilon)
- EIF2S1 (eukaryotic translation initiation factor 2 subunit alpha)
- EIF4E2 (eukaryotic translation initiation factor 4E family member 2)
- EIF4EBP1 (eukaryotic translation initiation factor 4E binding protein 1)
- EIF4EBP2 (eukaryotic translation initiation factor 4E binding protein 2)
- GIGYF2 (GRB10 interacting GYF protein 2)
- HABP4 (hyaluronan binding protein 4)
- KHDRBS1 (KH RNA binding domain containing, signal transduction associated 1)
- LARP1 (La ribonucleoprotein domain family member 1)
- LOC101750560 (uncharacterized LOC101750560)
- METTL3 (methyltransferase like 3)
- MTOR (mechanistic target of rapamycin)
- NCK1 (NCK adaptor protein 1)
- PAIP2B (poly(A) binding protein interacting protein 2B)
- PKP1 (plakophilin 1)
- PRRC2B (proline rich coiled-coil 2B)
- RPS6KB1 (ribosomal protein S6 kinase B1)
- RPS6KB2 (ribosomal protein S6 kinase B2)
- SH3BGRL (SH3 domain binding glutamate rich protein like)
- TPR (translocated promoter region, nuclear basket protein)
- UHMK1 (U2AF homology motif kinase 1)
- YTHDF2 (YTH domain family, member 2)
- YTHDF3 (YTH N6-methyladenosine RNA binding protein 3)

Identifier: GO:0006446
Parent terms: is a regulation of translation
Regulates: regulates translational initiation
Child terms with annotated genes: regulation of translational initiation in response to stress (3); negative regulation of translational initiation (11); positive regulation of translational initiation (23); negative regulation of endoplasmic reticulum stress-induced eIF2 alpha phosphorylation (1); regulation of cytoplasmic translational initiation (6); regulation of translational initiation by tRNA modification (1)
